Esr2 (estrogen receptor 2 (beta)) (part 2 of 3)
Mus musculus, TFLink, small- and large-scale evidence

Targets, continued:
Gm10720, Gm10722, Gm10778, Gm10800, Gm10840, Gm10941, Gm11042, Gm11096, Gm11146, Gm11168, Gm11175, Gm11627, Gm12258, Gm13889, Gm15217, Gm15737, Gm16253, Gm17268, Gm19426, Gm20390, Gm20422, Gm20431, Gm20441, Gm20458, Gm20503,
Gm20517, Gm20521, Gm20661, Gm20708, Gm20715, Gm21969, Gm21974, Gm21981, Gm21985, Gm21992, Gm26920, Gm26938, Gm27021, Gm27029, Gm28036, Gm28042, Gm28043, Gm28044, Gm28047, Gm28051, Gm28230, Gm28308, Gm28557, Gm29427, Gm29609,
Gm2a, Gm3468, Gm37240, Gm42688, Gm42791, Gm42878, Gm43302, Gm43552, Gm43720, Gm43738, Gm4491, Gm49342, Gm49486, Gm5113, Gm5148, Gm527, Gm5444, Gm5447, Gm5475, Gm6133, Gm6899, Gm7008, Gm8108, Gm8113, Gm8206,
Gm867, Gm973, Gm9936, Gm9949, Gm9958, Gmcl1, Gmds, Gmeb2, Gmfb, Gmnn, Gmppa, Gmpr, Gmpr2, Gmps, Gna11, Gna12, Gna13, Gnai1, Gnai2, Gnai3, Gnaq, Gnas, Gnat1, Gnaz, Gnb2,
Gne, Gng7, Gng8, Gngt2, Gnl2, Gnl3, Gnpda1, Gnpnat1, Gnptab, Gnptg, Gns, Golga2, Golga3, Golga4, Golga5, Golga7, Golm1, Golm2, Gon4l, Gon7, Gopc, Gorab, Gorasp1, Gorasp2, Gosr1,
Gosr2, Got1, Got2, Gpalpp1, Gpam, Gpat3, Gpatch2, Gpatch3, Gpatch4, Gpatch8, Gpbp1, Gpbp1l1, Gpc1, Gpc2, Gpc4, Gpc6, Gpcpd1, Gpd1l, Gpd2, Gphn, Gpi1, Gpn2, Gpn3, Gpnmb, Gpr108,
Gpr137, Gpr137c, Gpr146, Gpr180, Gpr19, Gpr25, Gpr3, Gpr68, Gpr82, Gpr88, Gprasp1, Gprasp3, Gprc5a, Gprc5c, Gprin3, Gps1, Gpsm1, Gpsm2, Gpt2, Gpx1, Gpx4, Gpx7, Gramd1a, Gramd1b, Gramd2a,
Grb10, Grb14, Grb2, Grcc10, Grhl1, Grhl2, Gria1, Grik4, Grina, Grk2, Grk3, Grk4, Grk5, Grk6, Grn, Grpel1, Grpel2, Gsap, Gsdmd, Gse1, Gsk3a, Gskip, Gsn, Gsr, Gss,
Gsta3, Gsta4, Gstcd, Gstm1, Gstm2, Gstm4, Gstm5, Gstm7, Gsto1, Gstt1, Gstt2, Gstt3, Gtf2a1, Gtf2a2, Gtf2e2, Gtf2f1, Gtf2f2, Gtf2h2, Gtf2h3, Gtf2h4, Gtf2h5, Gtf2i, Gtf2ird2, Gtf3a, Gtf3c2,
Gtf3c3, Gtf3c5, Gtf3c6, Gtpbp1, Gtpbp10, Gtpbp2, Gtpbp3, Gtpbp4, Gtpbp6, Gtse1, Gucd1, Gucy1a2, Guf1, Guk1, Gxylt2, Gypa, Gypc, Gys2, H13, H1f10, H1f2, H1f4, H2-T23, H2-T24, H2-T5,
H2ac11, H2ac13, H2ac15, H2ac18, H2ac20, H2ac21, H2ac22, H2ac23, H2ac25, H2ac4, H2ac6, H2ac7, H2ac8, H2aj, H2ax, H2az1, H2bc14, H2bc18, H2bc21, H2bc27, H2bc3, H2bc4, H2bc7, H2bc9, H3-3a,
H3c1, H3c2, H4c1, H6pd, Habp4, Hacd2, Hace1, Hacl1, Hacl2, Hadh, Hadha, Hadhb, Hagh, Hal, Hand2, Harbi1, Hat1, Haus2, Haus3, Haus5, Haus6, Haus7, Haus8, Hax1, Hbegf,
Hbp1, Hbs1l, Hcar1, Hccs, Hcfc1, Hcfc1r1, Hcfc2, Hdac10, Hdac11, Hdac4, Hdac5, Hdac6, Hdac7, Hdac8, Hdac9, Hdc, Hddc2, Hddc3, Hdgf, Hdgfl2, Hdgfl3, Hdhd3, Hdlbp, Heatr1, Heatr3,
Heatr5a, Heatr5b, Heatr6, Hebp1, Hebp2, Heca, Hectd1, Hectd2, Hectd4, Helq, Helz2, Hemk1, Heph, Herc3, Herc4, Herpud1, Herpud2, Hes1, Hes5, Hes6, Hexa, Hexb, Hexim1, Hexim2, Hfe,
Hfm1, Hgf, Hgfac, Hgh1, Hgsnat, Hhat, Hhatl, Hhip, Hibadh, Hibch, Hic1, Hic2, Hif1a, Hif1an, Higd1a, Higd2a, Hikeshi, Hilpda, Hinfp, Hint1, Hint2, Hint3, Hip1, Hip1r, Hipk2,
Hipk3, Hipk4, Hirip3, Hist1h2ap, Hivep1, Hivep2, Hivep3, Hjurp, Hk1, Hlcs, Hlf, Hmbox1, Hmces, Hmcn2, Hmg20b, Hmgb1, Hmgb2, Hmgcl, Hmgcr, Hmgcs2, Hmgn5, Hmgxb4, Hmox2, Hnmt, Hnrnpa0,
Hnrnpa3, Hnrnpab, Hnrnpd, Hnrnpdl, Hnrnpf, Hnrnph1, Hnrnph2, Hnrnph3, Hnrnpk, Hnrnpl, Hnrnpll, Hnrnpr, Hnrnpu, Hnrnpul1, Hnrnpul2, Hoga1, Homer1, Homer3, Homez, Hook2, Hopx, Hoxa10, Hoxa3, Hoxa4, Hoxa7,
Hoxa9, Hoxc10, Hoxc13, Hoxc5, Hoxc6, Hoxd1, Hoxd10, Hoxd3, Hoxd4, Hoxd8, Hoxd9, Hp1bp3, Hpcal1, Hpf1, Hpgd, Hpgds, Hps4, Hras, Hrct1, Hrh3, Hrob, Hs3st1, Hs3st6, Hs6st1, Hsbp1,
Hsd11b1, Hsd11b2, Hsd17b10, Hsd17b11, Hsd17b12, Hsd17b13, Hsd17b14, Hsd17b4, Hsd17b7, Hsd3b7, Hsdl2, Hsf1, Hsf3, Hsf4, Hsp90aa1, Hsp90ab1, Hsp90b1, Hspa12a, Hspa12b, Hspa13, Hspa14, Hspa4, Hspa4l, Hspa5, Hspa8,
Hspa9, Hspb1, Hspb2, Hspb6, Hspb7, Hspb8, Hspb9, Hspbap1, Hspbp1, Hspe1, Hspg2, Hsph1, Htatsf1, Htr2b, Htra1, Htra2, Htra3, Hus1, Hvcn1, Hyal1, Hyal2, Hyal3, Hycc1, Hycc2, Hyi,
Hykk, Hyou1, Hypk, Iars2, Icam1, Icam5, Ice1, Ice2, Icmt, Id1, Id3, Id4, Idh1, Idh2, Idh3b, Idnk, Ido2, Ids, Idua, Ier2, Ier5, Ier5l, Iffo1, Iffo2, Ifi30,
Ifi35, Ifit1bl1, Ifit2, Ifit3b, Ifitm1, Ifitm2, Ifitm3, Ifnar1, Ifnar2, Ifne, Ifngr2, Ifnlr1, Ifrd1, Ifrd2, Ift122, Ift140, Ift172, Ift22, Ift25, Ift27, Ift38, Ift46, Ift56, Ift57, Ift70b,
Ift80, Ift81, Ift88, Iftap, Igbp1, Igf1, Igf1r, Igf2bp2, Igfbp1, Igfbp4, Igfbp5, Igfbp6, Ighmbp2, Igsf11, Igsf3, Igsf9, Ik, Ikbip, Ikbke, Ikzf2, Ikzf5, Il10rb, Il11ra1, Il12b, Il15,
Il15ra, Il16, Il17b, Il17rb, Il17rd, Il17re, Il1r1, Il1rap, Il20rb, Il22ra1, Il31ra, Il33, Il34, Il3ra, Il4i1, Il6ra, Il6st, Ildr2, Ilf2, Ilf3, Ilk, Ilkap, Immp1l, Immt, Imp3,
Imp4, Impact, Impdh1, Impdh2, Impg2, Inafm2, Incenp, Inf2, Ing1, Ing2, Ing3, Ing4, Ing5, Inha, Inhca, Inka1, Inka2, Inmt, Ino80, Ino80b, Ino80d, Ino80e, Inpp4a, Inpp5a, Inpp5b,
Inpp5e, Inpp5f, Inpp5k, Inppl1, Insig1, Insl6, Insr, Ints1, Ints10, Ints11, Ints12, Ints13, Ints14, Ints2, Ints3, Ints4, Ints5, Ints6, Ints6l, Ints7, Ints8, Ints9, Ip6k2, Ipmk, Ipo11,
Ipo13, Ipo5, Ipo7, Ipo9, Ippk, Iqcg, Iqch, Iqgap1, Iqgap2, Iqgap3, Iqsec1, Irag1, Irak2, Irak3, Irak4, Irf2, Irf2bp2, Irf2bpl, Irf3, Irf6, Irf7, Irf8, Irf9, Irgq, Irs2,
Irs3, Isca2, Iscu, Isg20, Isg20l2, Islr, Islr2, Ism1, Isoc2a, Isoc2b, Ist1, Isy1, Isyna1, Itch, Itga2b, Itga4, Itga5, Itga7, Itga8, Itga9, Itgav, Itgb1bp1, Itgb3bp, Itgb5, Itgb8,
Itih1, Itih3, Itih5, Itm2b, Itm2c, Itpa, Itpk1, Itpkc, Itpr2, Itprid2, Itprip, Itpripl1, Itsn1, Ivd, Ivns1abp, Iws1, Iyd, Izumo4, Jade1, Jade2, Jag1, Jagn1, Jak1, Jak2, Jam2,
Jarid2, Jcad, Jkamp, Jmjd1c, Jmjd4, Jmjd6, Jmjd7, Jmy, Josd1, Jph1, Jph2, Jpt1, Jrk, Jrkl, Jtb, Jun, Junb, Jund, Jup, Kalrn, Kank1, Kank4, Kansl1, Kansl3, Kash5,
Kat14, Kat2a, Kat5, Kat6a, Kat6b, Kat7, Kat8, Katnal1, Katnb1, Katnbl1, Katnip, Kazald1, Kazn, Kbtbd12, Kbtbd13, Kbtbd2, Kbtbd3, Kbtbd4, Kbtbd6, Kbtbd7, Kcnab1, Kcnab3, Kcnb1, Kcnc4, Kcnd3,
Kcne4, Kcng1, Kcng2, Kcng4, Kcnh2, Kcnh6, Kcnip1, Kcnip3, Kcnj2, Kcnj8, Kcnk2, Kcnma1, Kcnmb1, Kcnn2, Kcnn3, Kcnn4, Kcnq1, Kcns2, Kcnt2, Kcp, Kctd10, Kctd12, Kctd13, Kctd15, Kctd17,
Kctd20, Kctd21, Kctd3, Kctd5, Kctd6, Kdelr1, Kdelr3, Kdg4, Kdm1a, Kdm2b, Kdm3a, Kdm3b, Kdm4b, Kdm4d, Kdm5b, Kdm6a, Kdm7a, Kdm8, Kdr, Kdsr, Khdc4, Khk, Khnyn, Khsrp, Kiaa0100,
Kiaa0895, Kidins220, Kif11, Kif13a, Kif13b, Kif15, Kif17, Kif18a, Kif20a, Kif20b, Kif21b, Kif22, Kif24, Kif26a, Kif2c, Kif3b, Kif5b, Kif5c, Kif6, Kif9, Kifap3, Kifc2, Kifc3, Kifc5b, Kin,
Kirrel1, Kiss1r, Kit, Kiz, Klc1, Klc4, Klf10, Klf11, Klf13, Klf15, Klf16, Klf2, Klf3, Klf4, Klf5, Klf7, Klf9, Klhdc1, Klhdc10, Klhdc2, Klhdc4, Klhdc7a, Klhdc8a, Klhdc8b, Klhl10,
Klhl11, Klhl15, Klhl18, Klhl2, Klhl20, Klhl21, Klhl24, Klhl25, Klhl28, Klhl29, Klhl35, Klhl36, Klhl38, Klhl40, Klhl42, Klhl7, Klhl9, Klk1b24, Klk1b27, Klrg2, Kmt2a, Kmt2e, Kmt5a, Kmt5b, Kmt5c,
Knl1, Knstrn, Kntc1, Kpna1, Kpna3, Kpna4, Kpnb1, Kremen1, Kri1, Krr1, Krt35, Krt4, Krt7, Krt80, Krt83, Krtap10-34, Krtcap2, Ksr1, Ktn1, Kxd1, Ky, Kyat1, L2hgdh, L3hypdh, Lactb2,
Lama2, Lama4, Lama5, Lamb1, Lamb2, Lamb3, Lamc1, Lamc2, Lamc3, Lamp1, Lamp2, Lamtor1, Lamtor2, Lamtor3, Lamtor4, Lancl3, Laptm4a, Laptm4b, Large1, Large2, Larp1b, Larp4b, Larp6, Larp7, Lars1,
Lars2, Las1l, Lasp1, Lats1, Layn, Lbh, Lbp, Lbr, Lca5, Lclat1, Lcmt2, Lcn2, Lcorl, Ldaf1, Ldb1, Ldb2, Ldha, Ldhd, Ldlr, Ldlrad3, Ldlrad4, Lekr1, Lemd1, Lemd2, Lemd3,
Lenep, Leng8, Leo1, Lep, Leprot, Leprotl1, Lfng, Lgals1, Lgals3, Lgals3bp, Lgals7, Lgalsl, Lgi3, Lgi4, Lgr4, Lgr6, Lhfpl2, Lhfpl7, Lhx2, Lhx4, Lias, Lifr, Lig3, Lig4, Lima1,
Limch1, Limd1, Limd2, Limk1, Limk2, Lims1, Lims2, Lin37, Lin54, Lin7b, Lin7c, Lingo1, Lins1, Lipe, Lipt1, Lipt2, Litaf, Lix1l, Llgl1, Llgl2, Llph, Lman2, Lman2l, Lmbr1, Lmbrd1,
Lmbrd2, Lmcd1, Lmna, Lmnb2, Lmntd1, Lmo4, Lmo7, Lmod1, Lmtk2, Lnpep, Lnpk, Lnx2, Lonp2, Lonrf1, Lonrf3, Loxl4, Lpar1, Lpar2, Lpar3, Lpcat3, Lpcat4, Lpgat1, Lpin1, Lpin2, Lpin3,
Lpp, Lrat, Lrba, Lrch1, Lrch4, Lrfn2, Lrguk, Lrif1, Lrig1, Lrig2, Lrig3, Lrmda, Lrp1, Lrp10, Lrp3, Lrp5, Lrp6, Lrp8, Lrpprc, Lrr1, Lrrc1, Lrrc14, Lrrc14b, Lrrc15, Lrrc18,
Lrrc23, Lrrc24, Lrrc26, Lrrc27, Lrrc28, Lrrc31, Lrrc40, Lrrc41, Lrrc42, Lrrc45, Lrrc46, Lrrc47, Lrrc49, Lrrc51, Lrrc55, Lrrc56, Lrrc57, Lrrc58, Lrrc59, Lrrc61, Lrrc71, Lrrc73, Lrrc74b, Lrrc75a, Lrrc8b,
Lrrc8c, Lrrc8d, Lrrc9, Lrrfip1, Lrrfip2, Lrriq3, Lrrk1, Lrrn4cl, Lrrtm3, Lrsam1, Lrtm2, Lrwd1, Lsamp, Lsg1, Lsm10, Lsm11, Lsm12, Lsm3, Lsm4, Lsm5, Lsm7, Lsm8, Lsp1, Lsr, Lss,
Ltbp1, Ltbr, Ltn1, LTO1, Luc7l, Luc7l2, Luc7l3, Lum, Luzp1, Ly6e, Lyar, Lynx1, Lypd6, Lypla2, Lyrm1, Lyrm2, Lyrm4, Lyrm7, Lysmd1, Lysmd4, Lyst, Lyzl4, Lyzl6, Lzic, Lztfl1,
Lzts1, Lzts2, Lzts3, M6pr, Macf1, Macrod1, Mad1l1, Mad2l1, Mad2l1bp, Mad2l2, Maea, Maf, Maf1, Mafb, Maff, Mafg, Mafk, Mageb3, Maged1, Mageh1, Magi1, Magi2, Magi3, Magoh, Magohb,
Mak16, Mal2, Malsu1, Malt1, Mamdc2, Maml1, Maml2, Maml3, Mamld1, Mamstr, Man1a, Man1b1, Man2a1, Man2a2, Man2b1, Man2b2, Man2c1, Manba, Manbal, Manea, Manf, Mansc4, Maoa, Maob, Map10,
Map1a, Map1b, Map1lc3a, Map1lc3b, Map2, Map2k1, Map2k2, Map2k3, Map2k4, Map2k5, Map2k6, Map2k7, Map3k1, Map3k10, Map3k12, Map3k14, Map3k2, Map3k20, Map3k3, Map3k6, Map3k7, Map3k7cl, Map3k8, Map3k9, Map4k2,
Map4k3, Map4k5, Map7d1, Map7d2, Map9, Mapda, Mapk1, Mapk1ip1, Mapk3, Mapk6, Mapk7, Mapk8, Mapk8ip3, Mapk9, Mapkap1, Mapkapk2, Mapkapk5, Mapkbp1, Mapre1, Mapre2, Mapre3, Marchf4, Marchf5, Marchf6, Marchf7,
Marchf8, Mark1, Mark2, Mark3, Mars1, Mars2, Marveld1, Maskbp3, Masp1, Mast1, Mast2, Mast3, Mast4, Mat2b, Matcap1, Matn2, Matn3, Matr3, Mau2, Mavs, Max, Mbd2, Mbd3, Mbd5, Mbd6,
Mbip, Mbnl1, Mbnl2, Mboat1, Mboat2, Mboat7, Mbp, Mbtd1, Mbtps2, Mc5r, Mcat, Mcc, Mccc1, Mccc2, Mcee, Mcf2, Mcf2l, Mcfd2, Mchr1, Mcl1, Mcm10, Mcm2, Mcm3, Mcm3ap, Mcm4,
Mcm6, Mcm7, Mcm9, Mcmbp, Mcoln1, Mcrip1, Mcrip2, Mctp2, Mcu, Mdfic, Mdga1, Mdh1, Mdh2, Mdk, Mdm2, Mdm4, Mdn1, Me2, Meaf6, Meak7, Mecom, Mecp2, Mecr, Med10, Med12,
Med13, Med13l, Med14, Med15, Med16, Med17, Med18, Med19, Med20, Med21, Med22, Med24, Med25, Med26, Med27, Med29, Med31, Med4, Med6, Med7, Med9, Medag, Mef2a, Mef2b, Mef2c,
Megf10, Megf8, Meig1, Meis1, Meis2, Meis3, Memo1, Men1, Mepce, Mertk, Mesd, Mest, Met, Metap1, Metap1d, Metap2, Metrnl, Mettl1, Mettl13, Mettl14, Mettl15, Mettl16, Mettl17, Mettl18, Mettl2,
Mettl23, Mettl24, Mettl25, Mettl25b, Mettl27, Mettl28, Mettl3, Mettl5, Mettl6, Mettl9, Mex3a, Mex3b, Mex3c, Mfap1a, Mfap1b, Mfap3l, Mfap5, Mff, Mfge8, Mfhas1, Mfsd1, Mfsd11, Mfsd2b, Mgat1, Mgat3,
Mgat4a, Mgat4b, Mgat5, Mgat5b, Mgme1, Mgmt, Mgp, Mgst1, Mgst3, Mia2, Mia3, Mib1, Mib2, Mical1, Mical2, Micall1, Micos10, Micos13, Micu2, Mid1, Mid1ip1, Mideas, Midn, Mief1, Mief2,
Mien1, Mier1, Mier2, Mier3, Mif, Mif4gd, Miga2, Miip, Mill2, Mims1, Mims2, Mindy1, Mindy2, Mindy3, Mindy4b-ps, Minpp1, Mipep, Mipol1, Mis18a, Mis18bp1, Mitd1, Mkln1, Mknk2, Mkrn1, Mkrn2,
Mkrn3, Mkx, Mlec, Mlf1, Mlf2, Mlh1, Mllt1, Mllt10, Mllt11, Mllt6, Mlph, Mlx, Mlxip, Mlxipl, Mmachc, Mmadhc, Mmgt2, Mmp11, Mmp14, Mmp15, Mmp17, Mmp19, Mmp2, Mmp24, Mmp9,
Mms19, Mn1, Mnat1, Mnd1, Mnt, Mob1a, Mob1b, Mob2, Mob3a, Mob3b, Mob3c, Mocs1, Mocs3, Mogs, Mon1b, Mon2, Morc3, Morc4, Morf4l1, Morf4l2, Morn1, Morn2, Morn5, Mov10, Mpc1,
Mpdu1, Mphosph10, Mphosph9, Mpi, Mplkip, Mpnd, Mpp1, Mpp2, Mpp3, Mpp7, Mprip, Mpst, Mpv17, Mpzl1, Mr1, Mras, Mrc2, Mre11a, Mrfap1, Mrgbp, Mrgprf, Mri1, Mrln, Mrm1, Mrm2,
Mrm3, Mrnip, Mro, Mroh1, Mroh2a, Mroh7, Mroh8, Mrpl1, Mrpl11, Mrpl12, Mrpl13, Mrpl14, Mrpl15, Mrpl16, Mrpl17, Mrpl18, Mrpl19, Mrpl2, Mrpl20, Mrpl21, Mrpl23, Mrpl24, Mrpl27, Mrpl28, Mrpl3,
Mrpl30, Mrpl33, Mrpl34, Mrpl35, Mrpl36, Mrpl38, Mrpl39, Mrpl4, Mrpl41, Mrpl42, Mrpl44, Mrpl45, Mrpl48, Mrpl49, Mrpl50, Mrpl52, Mrpl53, Mrpl55, Mrpl58, Mrps10, Mrps12, Mrps14, Mrps18a, Mrps18c, Mrps2,
Mrps21, Mrps24, Mrps25, Mrps27, Mrps30, Mrps31, Mrps33, Mrps34, Mrps35, Mrps5, Mrps6, Mrps7, Mrtfa, Mrtfb, Ms4a4d, Msantd1, Msh2, Msi2, Msl1, Msl2, Msl3, Msl3l2, Msrb3, Mst1, Mst1r,
Mt-Cyb, Mt1, Mt2, Mtap, Mtarc2, Mtbp, Mtco2, Mtcp1, Mterf2, Mterf3, Mterf4, Mtf2, Mtfp1, Mtfr1l, Mtfr2, Mtg1, Mtg2, Mthfd1l, Mthfd2l, Mthfr, Mthfs, Mthfsl, Mtif2, Mtln, Mtm1,
Mtmr1, Mtmr10, Mtmr12, Mtmr14, Mtmr6, Mtmr9, Mtnap1, Mtnd1, Mtnd5, Mtnd6, Mtnr1a, Mtor, Mtpap, Mtr, Mtres1, Mtrex, Mtrf1l, Mtss1, Mtss2, Mttp, Mturn, Mtus1, Mtus2, Mtx1, Mtx2,
Muc1, Mus81, Mustn1, Mvb12a, Mvb12b, Mvd, Mvp, Mx2, Mxd1, Mxi1, Mxra7, Mxra8, Mybbp1a, Mybpc2, Myc, Mycbp, Mycbp2, Mycn, Myef2, Myh11, Myh6, Myh7, Myl12a, Myl12b, Myl6b,
Myl9, Mylip, Mylk, Mylk3, Mymk, Mynn, Myo10, Myo18a, Myo18b, Myo19, Myo1b, Myo1d, Myo1e, Myo1h, Myo5a, Myo6, Myo7a, Myo7b, Myo9b, Myocd, Myof, Myorg, Myoz2, Mypop, Myrip,
Mysm1, Myzap, Mzt2, N4bp1, N4bp2, N4bp2l2, Naa10, Naa12, Naa15, Naa16, Naa20, Naa25, Naa30, Naa35, Naa38, Naa50, Naa60, Naaa, Nab1, Nab2, Nabp1, Nabp2, Naca, Nacc1, Nacc2,
Nadk, Nadsyn1, Nae1, Naf1, Naga, Nagk, Nagpa, Nampt, Nanp, Nans, Nap1l1, Nap1l2, Nap1l4, Nap1l5, Napa, Napb, Napepld, Napg, Naprt, Napsa, Nars1, Nars2, Nat10, Nat8f1, Nat8f4,
Natd1, Nav2, Nav3, Naxe, Nbea, Nbeal1, Nbeal2, Nbl1, Ncam1, Ncapg, Ncapg2, Ncbp2, Ncbp2as2, Ncdn, Nceh1, Ncf2, Nck1, Nckap1, Nckap5, Nckap5l, Ncln, Ncoa1, Ncoa2, Ncoa4, Ncoa5,
Ncor2, Ndc1, Ndc80, Nde1, Ndel1, Ndfip1, Ndnf, Ndor1, Ndrg1, Ndrg4, Ndufa1, Ndufa11, Ndufa12, Ndufa13, Ndufa2, Ndufa3, Ndufa5, Ndufa6, Ndufa9, Ndufab1, Ndufaf1, Ndufaf2, Ndufaf3, Ndufaf4, Ndufaf5,
Ndufaf6, Ndufaf7, Ndufaf8, Ndufb10, Ndufb11, Ndufb2, Ndufb3, Ndufb4, Ndufb6, Ndufb7, Ndufb8, Ndufb9, Ndufc2, Ndufs1, Ndufs2, Ndufs3, Ndufs5, Ndufs7, Ndufv1, Ndufv2, Ndufv3, Neb, Necap2, Nectin2, Nectin3,
Nedd4, Nedd4l, Nedd8, Nedd9, Negr1, Neil1, Nek1, Nek11, Nek2, Nek3, Nek4, Nek7, Nek8, Nek9, Nelfb, Nell2, Nemf, Nemp1, Nenf, Net1, Neu2, Neu3, Neurl1a, Neurl1b, Neurl3,
Nexn, Nf1, Nfasc, Nfat5, Nfatc2, Nfatc3, Nfe2l1, Nfia, Nfib, Nfic, Nfil3, Nfix, Nfkb2, Nfkbia, Nfkbid, Nfkbie, Nfkbiz, Nfs1, Nfu1, Nfx1, Nfxl1, Nfya, Nfyb, Nfyc, Ngdn,
Ngef, Ngf, Ngly1, Ngrn, Nherf1, Nhlrc1, Nhlrc2, Nhlrc3, Nhp2, Nhs, Nhsl1, Nhsl2, Niban1, Niban2, Nif3l1, Nifk, Nim1k, Nin, Ninj2, Ninl, Nip7, Nipal3, Nipbl, Nipsnap2, Nisch,
Nit2, Nkain1, Nkap, Nkapd1, Nkapl, Nkd1, Nkd2, Nkiras1, Nkiras2, Nkrf, Nktr, Nle1, Nlgn2, Nlk, Nln, Nlrp1b, Nlrx1, Nmbr, Nmd3, Nme1, Nme2, Nme5, Nme7, Nmi, Nmnat1,
Nmral1, Nmt1, Noa1, Noazfp, Nob1, Noc2l, Noc3l, Noc4l, Noct, Nod1, Nol10, Nol11, Nol12, Nol4, Nol4l, Nol6, Nol7, Nol8, Nol9, Nolc1, Nom1, Nomo1, Nono, Nop10, Nop16,
Nop2, Nop53, Nop56, Nop58, Nop9, Nopchap1, Nos1, Nos1ap, Nosip, Notch1, Nova1, Noxo1, Npas2, Npc1, Npc2, Npcd, Npdc1, Npepps, Nphp1, Nploc4, Npm1, Npm3, Nppc, Npr1, Npr2,
Npr3, Nprl2, Nprl3, Nptn, Nptx2, Nr0b2, Nr1d1, Nr1d2, Nr1h2, Nr1h3, Nr1i2, Nr2c1, Nr2c2, Nr2c2ap, Nr2f2, Nr2f6, Nr3c2, Nr4a1, Nr4a2, Nr4a3, Nr6a1, Nradd, Nras, Nrbf2, Nrbp2,
Nrdc, Nrep, Nrf1, Nrg2, Nrip1, Nrp1, Nrp2, Nrtn, Nrxn2, Nsa2, Nsd3, Nsdhl, Nsf, Nsfl1c, Nsg1, Nsg2, Nsl1, Nsmaf, Nsmce1, Nsmce2, Nsmce3, Nsmce4a, Nsmf, Nsrp1, Nsun2,
Nsun4, Nsun5, Nsun7, Nt5c1a, Nt5c2, Nt5c3b, Nt5dc1, Nt5dc2, Nt5dc3, Ntan1, Ntf3, Ntf5, Nthl1, Ntm, Ntmt1, Ntn1, Ntng2, Ntpcr, Ntrk2, Nuak2, Nub1, Nubp1, Nubp2, Nubpl, Nucb2,
Nucks1, Nucleolin, Nudcd1, Nudcd3, Nudt1, Nudt13, Nudt16, Nudt16l1, Nudt17, Nudt18, Nudt2, Nudt22, Nudt4, Nudt5, Nudt6, Nudt8, Nudt9, Nuf2, Nufip2, Nuggc, Numb, Numbl, Nup133, Nup153, Nup155,
Nup188, Nup205, Nup210, Nup214, Nup35, Nup42, Nup43, Nup50, Nup54, Nup58, Nup85, Nup93, Nupr1, Nus1, Nusap1, Nutf2, Nvl, Nwd1, Nxf1, Nxf3, Nxn, Nxnl2, Nxpe3, Nxt1, Nxt2,
Nyap1, Nynrin, Oacyl, Oaf, Oard1, Oas1b, Oas1c, Oasl1, Oasl2, Oat, Oaz1, Oaz2, Obi1, Obsl1, Ociad1, Odad1, Odad3, Odad4, Odc1, Odf2, Odf2l, Odr4, Ofd1, Oga, Ogdh,
Ogdhl, Ogfod1, Ogfod2, Ogfr, Ogfrl1, Ogg1, Ogn, Ogt, Oip5, Olah, Olfm1, Olfml2b, Oma1, Omd, Opa1, Opa3, Ophn1, Oplah, Opn1sw, Optc, Optn, Orai1, Orai2, Orai3, Orc4,
Orc5, Orm1, Os9, Osbp2, Osbpl10, Osbpl1a, Osbpl3, Osbpl5, Osbpl7, Osbpl9, Oscp1, Oser1, Osgin2, Osmr, Osr2, Ost4, Otof, Otop2, Otos, Otub1, Otub2, Otud1, Otud3, Otud4, Otud7b,
Otulinl, Ovca2, Ovol1, Oxa1l, Oxct1, Oxld1, Oxnad1, Oxr1, Oxsm, Oxsr1, P2rx6, P2ry1, P2ry14, P2ry2, P3h1, P3h2, P3h4, P4ha1, P4ha2, P4hb, P4htm, Pabir1, Pabpc1, Pabpc1l, Pabpc4,
Pabpn1, Pacc1, Pacrg, Pacs1, Pacs2, Pacsin2, Paf1, Pafah1b1, Pafah1b2, Pafah1b3, Pafah2, Pag1, Paics, Paip1, Paip2, Paip2b, Pak1, Pak1ip1, Pak2, Pak4, Pakap, Palld, Pam, Pam16, Pank3,
Pank4, Paox, Papln, Papola, Paqr3, Paqr4, Paqr5, Paqr6, Paqr7, Paqr8, Pard3, Pard6b, Park7, Parm1, Parn, Parp10, Parp11, Parp12, Parp14, Parp16, Parp2, Parp3, Parp4, Parp6, Pars2,
Parva, Parvb, Parvg, Pask, Patl1, Patz1, Pawr, Pax8, Paxbp1, Paxip1, Paxx, Pbk, Pbld1, Pbld2, Pbrm1, Pbx1, Pbx3, Pcbd2, Pcbp2, Pcbp3, Pcbp4, Pcca, Pccb, Pcdh1, Pcdh12,
Pcdh18, Pcdh7, Pcdhgc3, Pcdhgc4, Pced1a, Pcf11, Pcgf1, Pcgf3, Pcgf5, Pcid2, Pcif1, Pck1, Pcm1, Pcmt1, Pcnp, Pcnx1, Pcnx2, Pcolce, Pcp4, Pcp4l1, Pcsk4, Pcsk5, Pctp, Pcx, Pcyox1,
Pcyox1l, Pcyt1a, Pcyt2, Pdap1, Pdcd1, Pdcd10, Pdcd11, Pdcd2, Pdcd2l, Pdcd4, Pdcd5, Pdcd6ip, Pdcd7, Pdcl, Pde10a, Pde11a, Pde12, Pde1a, Pde1b, Pde1c, Pde3b, Pde4a, Pde4b, Pde4c, Pde4d,
Pde4dip, Pde5a, Pde6d, Pde8a, Pde8b, Pde9a, Pdf, Pdgfa, Pdgfc, Pdgfd, Pdgfra, Pdgfrb, Pdhb, Pdia4, Pdia5, Pdia6, Pdik1l, Pdk2, Pdk4, Pdlim1, Pdlim2, Pdlim3, Pdlim4, Pdlim5, Pdp1,
Pdp2, Pdpk1, Pdpr, Pds5b, Pdss1, Pdss2, Pdxdc1, Pdxk, Pdxp, Pdzd11, Pdzd2, Pdzd7, Pdzd8, Pdzd9, Pdzph1, Pdzrn3, Pdzrn4, Pea15a, Peak1, Pear1, Pebp1, Pecr, Peds1, Peg10, Peg12,
Peli1, Pelo, Pemt, Penk, Pepd, Pepf, Per1, Per2, Pes1, Pet100, Pet117, Pex10, Pex11a, Pex11g, Pex12, Pex13, Pex16, Pex26, Pex3, Pex5, Pex7, Pfdn4, Pfdn5, Pfkfb2, Pfkfb3,
Pfkfb4, Pfkl, Pfn2, Pgam1, Pgap2, Pgap3, Pgbd1, Pgbd5, Pggt1b, Pgk1, Pgls, Pgm2, Pgm2l1, Pgm5, Pgp, Pgpep1, Pgpep1l, Pgr, Pgrmc1, Pgrmc2, Pgs1, Phactr1, Phactr2, Phactr4, Phax,
Phb2, Phc3, Pheta1, Pheta2, Phf1, Phf11, Phf12, Phf13, Phf19, Phf2, Phf20, Phf21a, Phf21b, Phf8, Phip, Phka1, Phka2, Phkg2, Phlda1, Phlda3, Phldb1, Phldb2, Phldb3, Phlpp1, Phlpp2,
Phospho1, Phospho2, Phrf1, Phyh, Phyhd1, Phykpl, Pi15, Pi4k2a, Pi4ka, Pianp, Pias1, Pias3, Pias4, Picalm, Pick1, Pid1, Piezo1, Piezo2, Piga, Pigb, Pigc, Pigf, Pigl, Pigm, Pigo,
Pigp, Pigq, Pigt, Pigu, Pigv, Pigx, Pigyl, Pigz, Pih1d1, Pih1d2, Pik3c2a, Pik3c2b, Pik3c3, Pik3ca, Pik3cb, Pik3ip1, Pik3r1, Pik3r2, Pik3r4, Pik3r5, Pikfyve, Pim3, Pink1, Pinlyp, Pinx1,
Pip4k2b, Pip4k2c, Pip4p1, Pip5k1a, Pip5k1c, Pipox, Pitpna, Pitpnb, Pitpnc1, Pitpnm2, Pitpnm3, Pitrm1, Piwil2, Pja2, Pjvk, Pkd1, Pkd2, Pkdcc, Pkdrej, Pkig, Pkm, Pkmyt1, Pkn1, Pkn2, Pkn3,
Pknox1, Pknox2, Pkp3, Pla1a, Pla2g15, Pla2g2c, Pla2g2e, Pla2g4a, Pla2g4e, Pla2g7, Pla2r1, Plaa, Plaat1, Plaat3, Plac8l1, Plag1, Plagl1, Plat, Plaur, Plbd2, Plcb1, Plcb2, Plcb3, Plcb4, Plcd1,
Plcd3, Plce1, Plch2, Plcl1, Plcxd1, Plcxd2, Pld1, Plec, Plekha1, Plekha3, Plekha5, Plekha6, Plekha7, Plekha8, Plekhb1, Plekhd1, Plekhf1, Plekhf2, Plekhg1, Plekhg2, Plekhg3, Plekhh1, Plekhh2, Plekhh3, Plekhj1,
Plekhm1, Plekhm2, Plekhm3, Plekho2, Plekhs1, Plgrkt, Plin2, Plin3, Plin4, Plk1, Plk2, Plk3, Pllp, Plod2, Plod3, Plp2, Plpbp, Plpp1, Plpp3, Plpp6, Plpp7, Plppr2, Pls3, Plscr1, Plscr2,
Plscr3, Plscr4, Plxdc2, Plxna1, Plxna2, Plxnd1, Pmepa1, Pmf1, Pml, Pmm1, Pmp22, Pmpca, Pmpcb, Pmvk, Pnkd, Pnkp, Pnmt, Pno1, Pnp, Pnpla2, Pnpla7, Pnrc1, Pnrc2, Poc1a, Podn,
Podxl, Podxl2, Pofut2, Pogk, Poglut2, Pogz, Pola1, Pola2, Pold2, Pold3, Pole, Pole4, Polg, Polg2, Polh, Poli, Polk, Poll, Polm, Poln, Polq, Polr1a, Polr1b, Polr1d, Polr1e,
Polr1g, Polr2a, Polr2b, Polr2c, Polr2e, Polr2f, Polr2h, Polr2j, Polr2k, Polr2m, Polr3a, Polr3b, Polr3c, Polr3e, Polr3f, Polr3gl, Polr3k, Polrmt, Pomgnt1, Pomp, Pomt1, Pon2, Pon3, Pop1, Pop4,
Pop5, Pop7, Popdc2, Por, Pot1a, Pou2af3, Pou2f1, Pou2f2, Ppa1, Ppa2, Ppan, Ppara, Pparg, Ppat, Ppcdc, Ppdpf, Ppfia1, Ppfia2, Ppfia3, Ppfibp1, Ppia, Ppib, Ppid, Ppie, Ppif,
Ppig, Ppih, Ppil1, Ppil2, Ppil3, Ppil6, Ppip5k1, Ppm1a, Ppm1b, Ppm1f, Ppm1g, Ppm1h, Ppm1j, Ppm1k, Ppm1l, Ppm1m, Ppox, Ppp1cb, Ppp1cc, Ppp1r11, Ppp1r12a, Ppp1r12b, Ppp1r12c, Ppp1r13b, Ppp1r13l,
Ppp1r14b, Ppp1r16a, Ppp1r1a, Ppp1r1c, Ppp1r21, Ppp1r35, Ppp1r36, Ppp1r3c, Ppp1r3d, Ppp1r3e, Ppp1r7, Ppp1r9a, Ppp1r9b, Ppp2ca, Ppp2cb, Ppp2r1b, Ppp2r2a, Ppp2r2d, Ppp2r3a, Ppp2r5a, Ppp2r5b, Ppp2r5c, Ppp3ca, Ppp3cb, Ppp3cc,
Ppp3r1, Ppp4c, Ppp4r1, Ppp4r2, Ppp4r3a, Ppp4r3b, Ppp4r4, Ppp5c, Ppp6c, Ppp6r3, Pprc1, Ppwd1, Pqbp1, Pradc1, Praf2, Prag1, Pramex1, Prc1, Prcc, Prcp, Prdm1, Prdm11, Prdm15, Prdm4, Prdm5,
Prdm9, Prdx3, Prdx4, Prdx5, Preb, Prelid1, Prelid2, Prelp, Prep, Prex2, Prg4, Prickle1, Prickle2, Prickle3, Prickle4, Prim1, Prim2, Prima1, Primpol, Prkaa2, Prkab1, Prkab2, Prkaca, Prkacb, Prkag1,
Prkag2, Prkag3, Prkar1a, Prkar1b, Prkar2b, Prkcb, Prkcd, Prkce, Prkch, Prkcsh, Prkcz, Prkd1, Prkd2, Prkd3, Prkdc, Prkn, Prkra, Prkrip1, Prkx, Prmt2, Prmt3, Prmt6, Prmt7, Prmt9, Prn,
Prnp, Prob1, Proca1, Prok2, Prokr1, Prorp, Prorsd1, Proser1, Proser2, Proser3, Prpf18, Prpf19, Prpf3, Prpf31, Prpf38b, Prpf39, Prpf4, Prpf40a, Prpf40b, Prpf6, Prpf8, Prps1, Prps1l3, Prpsap1, Prpsap2,
Prr12, Prr13, Prr14, Prr14l, Prr15l, Prr33, Prr5l, Prrc1, Prrc2b, Prrc2c, Prrg2, Prrx1, Prss28, Prss36, Prss8, Prune1, Prx, Prxl2a, Prxl2b, Prxl2c, Psap, Psapl1, Psat1, Psd, Psd3,
Psen1, Psen2, Psenen, Pskh1, Psma1, Psma3, Psma5, Psma6, Psma7, Psmb1, Psmb2, Psmb3, Psmb4, Psmc1, Psmc2, Psmc3, Psmc4, Psmc6, Psmd11, Psmd12, Psmd14, Psmd2, Psmd3, Psmd4, Psmd6,
Psmd7, Psmd8, Psmd9, Psme2, Psme4, Psmf1, Psmg2, Psmg3, Pspc1, Psph, Psrc1, Pstk, Pstpip1, Ptbp1, Ptbp2, Ptbp3, Ptcd1, Ptcd2, Ptcd3, Ptch1, Ptch2, Pten, Pter, Ptgds, Ptger1
